Organism: Rattus norvegicus
Source: miEAA, Cellular miRNAome Highly expressed mature

microRNAs (10):
rno-miR-127-3p rno-let-7c-5p rno-miR-143-3p rno-miR-22-3p rno-miR-100-5p rno-let-7f-5p rno-miR-222-3p rno-miR-92a-3p rno-miR-30a-5p rno-miR-21-5p

microRNA set: Highly expressed in Meningeal
